Organism: Mus musculus
Source: Alliance of Genome Resources disease annotations
Evidence codes: IEA electronic annotation

Associated genes (1):
- Col6a2 (collagen, type VI, alpha 2): implicated via orthology, IEA based on COL6A2 (Hsa)

Disease: Ullrich congenital muscular dystrophy 1B
An Ullrich congenital muscular dystrophy characterized by generalized muscle weakness and striking hypermobility of distal joints in conjunction with variable contractures of more proximal joints and normal intelligence that has material basis in homozygous, compound heterozygous, or heterozygous mutation in the COL6A2 gene on chromosome 21q22.
Identifier: DOID:0060942
Synonyms: UCMD1B
Parent terms: is a Ullrich congenital muscular dystrophy
